Organism: Sus scrofa
Source: Gene Ontology annotations
Aspect: biological process
Evidence codes: IEA electronic annotation; ISS sequence or structural similarity

Genes annotated directly (4):
- HSPA9 (heat shock protein family A (Hsp70) member 9): involved in, IEA
- NFE2L2 (NFE2 like bZIP transcription factor 2): involved in, IEA
- TCF15 (transcription factor 15): involved in, IEA
- TMSB4X (thymosin beta 4 X-linked): involved in, ISS

GO term: negative regulation of hematopoietic stem cell differentiation
Any process that stops, prevents or reduces the frequency, rate or extent of hematopoietic stem cell differentiation.
Identifier: GO:1902037
Synonyms: down regulation of haematopoietic stem cell differentiation; down regulation of haemopoietic stem cell differentiation; down regulation of hematopoietic stem cell differentiation; down regulation of hemopoietic stem cell differentiation; down-regulation of haematopoietic stem cell differentiation; down-regulation of haemopoietic stem cell differentiation
Parent terms: is a negative regulation of hematopoietic progenitor cell differentiation; is a regulation of hematopoietic stem cell differentiation; is a negative regulation of stem cell differentiation
Regulates: negatively regulates hematopoietic stem cell differentiation
